Organism: Rattus norvegicus
Source: MSigDB C2, Enrichment Map gene sets
Note: members projected from human orthologs

Genes (9):
Kpna2 Kpnb1 Nup153 Nup210 Nup214 Nup62 Nutf2 Ran Ranbp2

Pathway: BIOCARTA_NPC_PATHWAY
